Disease: hypertrichosis
Species: Xenopus tropicalis
Database: Alliance of Genome Resources disease annotations
Description: A hair disease characterized by hair growth that is abnormal in quantity or location.
Identifier: DOID:420
Synonyms: hypertrichoses
Parent terms: is a hair disease
Child terms with annotated genes: Fontaine progeroid syndrome (1); Barber-Say syndrome (1); hypertrichotic osteochondrodysplasia Cantu type (2); Oliver-McFarlane syndrome (2); Coffin-Siris syndrome (15)
Evidence codes: IEA electronic annotation

Associated genes (1):
- abca5 (ATP binding cassette subfamily A member 5): implicated via orthology, IEA based on ABCA5 (Hsa)

Further genes annotated to more specific terms (21):
- abcc9 (ATP binding cassette subfamily C member 9)
- arid1a (AT-rich interaction domain 1A)
- arid1b (AT-rich interaction domain 1B)
- arid2 (AT-rich interaction domain 2)
- bicra (BRD4 interacting chromatin remodelling complex associated protein)
- dpf2 (double PHD fingers 2)
- kcnj8 (potassium inwardly rectifying channel subfamily J member 8)
- phf10 (PHD finger protein 10)
- pnpla6 (patatin like phospholipase domain containing 6)
- pnpla7 (patatin-like phospholipase domain containing 7)
- slc25a24 (solute carrier family 25 member 24)
- smarca4 (SWI/SNF related BAF chromatin remodeling complex subunit ATPase 4)
- smarcb1 (SWI/SNF related BAF chromatin remodeling complex subunit B1)
- smarcc1 (SWI/SNF related BAF chromatin remodeling complex subunit C1)
- smarcc2 (SWI/SNF related BAF chromatin remodeling complex subunit C2)
- smarcd1 (SWI/SNF related BAF chromatin remodeling complex subunit D1)
- smarcd2 (SWI/SNF related BAF chromatin remodeling complex subunit D2)
- smarce1 (SWI/SNF related BAF chromatin remodeling complex subunit E1)
- sox11 (SRY-box 11)
- sox4 (SRY-box 4)
- twist1 (twist family bHLH transcription factor 1)
